negative regulation of vitamin D biosynthetic process
Bos taurus, Gene Ontology annotations

Any process that decreases the rate, frequency or extent of a vitamin D biosynthetic process. Vitamin D biosynthesis is the chemical reactions and pathways resulting in the formation of vitamin D, any of a group of related, fat-soluble compounds that are derived from delta-5,7 steroids and play a central role in calcium metabolism. Specific forms of vitamin D include calciferol (ergocalciferol; vitamin D2) and cholecalciferol (calciol; vitamin D3).

Identifier: GO:0010957
Parent terms: is a negative regulation of steroid biosynthetic process; is a negative regulation of vitamin metabolic process; is a regulation of vitamin D biosynthetic process
Regulates: negatively regulates vitamin D biosynthetic process
Aspect: biological process
Evidence codes: IEA electronic annotation

Genes annotated directly (2):
- SNAI1 (snail family transcriptional repressor 1): involved in, IEA
- SNAI2 (snail family transcriptional repressor 2): involved in, IEA
